Kinase: BTK (Bruton tyrosine kinase)
Species: Homo sapiens
Database: KEA3, PTMsigDB library
Content: substrates from PTMsigDB

Substrates (10):
IKZF1, TIRAP, DDX41, ITK, PLCG2, BMX, GTF2I, TEC, BTK, TP53
